Curated Gene Ontology annotations of one organism
Evidence codes: EXP inferred from experiment; IDA direct assay; ISS sequence or structural similarity; NAS non-traceable author statement

biological process involved in interaction with host (biological process, GO:0051701)
- TOXA (MFS-type transporter TOXA): involved in, NAS PMID:8704997

positive regulation of DNA-templated transcription (biological process, GO:0045893)
- TOXE (Transcription factor TOXE): involved in, IDA PMID:11698648

regulation of DNA-templated transcription (biological process, GO:0006355)
- TOXE: involved in, IDA PMID:11698648

toxin biosynthetic process (biological process, GO:0009403)
- TOXE: involved in, IDA PMID:11698648
- TOXG (Alanine racemase TOXG): involved in, IDA PMID:10671527
- TOXF (Aminotransferase TOXF): involved in, IDA PMID:10627051
- HTS1 (HC-toxin synthetase): involved in, IDA PMID:1281482

membrane (cellular component, GO:0016020)
- TOXA: located in, NAS PMID:8704997

nucleus (cellular component, GO:0005634)
- TOXE: located in, IDA PMID:11698648

(3R)-hydroxyacyl-[acyl-carrier-protein] dehydratase activity (molecular function, GO:0019171)
- TOXC (Fatty acid synthase beta subunit TOXC): enables, ISS

3-oxoacyl-[acyl-carrier-protein] reductase (NADPH) activity (molecular function, GO:0004316)
- TOXH (Fatty acid synthase subunit alpha): enables, ISS

[acyl-carrier-protein] S-acetyltransferase activity (molecular function, GO:0004313)
- TOXC: enables, ISS

acid-amino acid ligase activity (molecular function, GO:0016881)
- HTS1: enables, IDA PMID:1281482

alanine racemase activity (molecular function, GO:0008784)
- TOXG: enables, EXP PMID:10671527; enables, IDA PMID:1061527

enoyl-[acyl-carrier-protein] reductase (NADH) activity (molecular function, GO:0004318)
- TOXC: enables, ISS

fatty-acyl-CoA synthase activity (molecular function, GO:0004321)
- TOXH: enables, ISS
- TOXC: enables, ISS

toxin transmembrane transporter activity (molecular function, GO:0019534)
- TOXA: enables, NAS PMID:8704997

Organism: Bipolaris zeicola
